guanine and guanosine salvage
Homo sapiens, Biocyc, Enrichment Map gene sets

Identifier: PWY-6620

Genes (2):
HPRT1, PNP
